Organism: Rattus norvegicus
Source: Gene Ontology annotations
Aspect: biological process
Evidence codes: IEA electronic annotation; ISO sequence orthology; ISS sequence or structural similarity

Genes annotated directly (4):
- Dsp (desmoplakin): involved in, ISS; IEA; ISO
- Rap1a (RAP1A, member of RAS oncogene family): involved in, ISS; IEA; ISO
- Rras (RAS related): involved in, IEA; ISO
- Tmem100 (transmembrane protein 100): involved in, IEA; ISO

Genes annotated directly: involved in, ISO (4):
Adm, Asb4, Ramp2, Rin2

Genes annotated directly: involved in, ISS; ISO (4):
- Kdr (kinase insert domain receptor)
- Cd34 (CD34 molecule)
- Rapgef2 (Rap guanine nucleotide exchange factor 2)
- Ceacam1 (CEA cell adhesion molecule 1)

GO term: positive regulation of vasculogenesis
Any process that activates or increases the frequency, rate or extent of vasculogenesis.
Identifier: GO:2001214
Synonyms: positive regulation of vascular morphogenesis
Parent terms: is a positive regulation of cell differentiation; is a regulation of vasculogenesis
Regulates: positively regulates vasculogenesis
